Organism: Homo sapiens
Source: Harmonizome
Significance values for all gene-SNP pairs testing likelihood that SNP affects gene expression

## chr11_7669873_A_G_b38
SNP on Chromosome 11 (Genotype Tissue Expression, rs7942361)
Genes: CYB5R2

## chr16_8835183_T_C_b38
SNP on Chromosome 16 (Genotype Tissue Expression, rs12935327)
Genes: PMM2

## chr16_72063928_C_T_b38
SNP on Chromosome 16 (Genotype Tissue Expression, rs3794695)
Genes: HPR

## chr8_100199136_T_G_b38
SNP on Chromosome 8 (Genotype Tissue Expression, rs2453665)
Genes: SPAG1

## chr3_49359318_T_C_b38
SNP on Chromosome 3 (Genotype Tissue Expression, rs3448)
Genes: AMT

## chr3_44768615_C_T_b38
SNP on Chromosome 3 (Genotype Tissue Expression, rs6441867)
Genes: KIAA1143

## chr1_202811402_T_C_b38
SNP on Chromosome 1 (Genotype Tissue Expression, rs2275895)
Genes: KDM5B

## chr4_69051355_C_T_b38
SNP on Chromosome 4 (Genotype Tissue Expression, rs4377650)
Genes: UGT2B7

## chr4_151409342_G_C_b38
SNP on Chromosome 4 (Genotype Tissue Expression, rs4696086)
Genes: FHIP1A

## chr19_44954136_T_C_b38
SNP on Chromosome 19 (Genotype Tissue Expression, rs73047643)
Genes: CLPTM1

## chr1_212414864_C_G_b38
SNP on Chromosome 1 (Genotype Tissue Expression, rs518793)
Genes: PACC1

## chr2_46482468_A_C_b38
SNP on Chromosome 2 (Genotype Tissue Expression, rs2121697)
Genes: TMEM247

## chr11_77337775_C_T_b38
SNP on Chromosome 11 (Genotype Tissue Expression, rs674259)
Genes: PKN1

## chr11_8683418_C_T_b38
SNP on Chromosome 11 (Genotype Tissue Expression, rs2073684)
Genes: TRIM66

## chr4_5028769_AC_A_b38
SNP on Chromosome 4 (Genotype Tissue Expression, rs140860996)
Genes: CYTL1

## chr1_112601641_T_C_b38
SNP on Chromosome 1 (Genotype Tissue Expression, rs6691932)
Genes: ST7L

## chr4_39136460_C_T_b38
SNP on Chromosome 4 (Genotype Tissue Expression, rs28607301)
Genes: KLHL5

## chr2_97591883_A_C_b38
SNP on Chromosome 2 (Genotype Tissue Expression, rs10181934)
Genes: ANKRD36B

## chr2_88154199_G_A_b38
SNP on Chromosome 2 (Genotype Tissue Expression, rs6707663)
Genes: THNSL2

## chr1_161189357_C_T_b38
SNP on Chromosome 1 (Genotype Tissue Expression, rs4233366)
Genes: ADAMTS4, PPOX, B4GALT3

## chr7_100873650_T_C_b38
SNP on Chromosome 7 (Genotype Tissue Expression, rs7798613)
Genes: SLC12A9

## chr16_592222_C_T_b38
SNP on Chromosome 16 (Genotype Tissue Expression, rs7189914)
Genes: RAB40C

## chr1_45845603_C_T_b38
SNP on Chromosome 1 (Genotype Tissue Expression, rs6666743)
Genes: MAST2, PIK3R3

## chr19_7649321_T_C_b38
SNP on Chromosome 19 (Genotype Tissue Expression, rs794071)
Genes: STXBP2

## chr1_45801260_T_C_b38
SNP on Chromosome 1 (Genotype Tissue Expression, rs7524495)
Genes: MAST2

## chr1_31397131_G_C_b38
SNP on Chromosome 1 (Genotype Tissue Expression, rs6425747)
Genes: SERINC2

## chr2_190220095_T_C_b38
SNP on Chromosome 2 (Genotype Tissue Expression, rs3791789)
Genes: AKAP19

## chr2_219536406_T_C_b38
SNP on Chromosome 2 (Genotype Tissue Expression, rs3770236)
Genes: ASIC4

## chr2_48734858_A_G_b38
SNP on Chromosome 2 (Genotype Tissue Expression, rs4952923)
Genes: LHCGR

## chr8_11285116_T_C_b38
SNP on Chromosome 8 (Genotype Tissue Expression, rs2272594)
Genes: MTMR9


Collection: GTEx eQTL 2025
